# neurodevelopmental disorder with progressive spasticity and brain abnormalities

Organism: Rattus norvegicus
Source: Rat Genome Database disease ontology annotations
Evidence codes: ISO sequence orthology

An autosomal recessive intellectual developmental disorder characterized by global developmental delay with moderate to severely impaired intellectual development, poor or absent speech, hypotonia, and delayed walking or inability to walk that has material basis in homozygous or compound heterozygous mutation in the EEFSEC gene on chromosome 3q21.

Genes annotated directly (1):
- Eefsec (eukaryotic elongation factor, selenocysteine-tRNA-specific): ISO from OMIM; ISO from ClinVar PMID:25741868

Identifier: DOID:0070816
Synonyms: NEDPSB
Parent terms: is a autosomal recessive intellectual developmental disorder; is a Nervous System Malformations; is a Muscle Spasticity
